positive regulation of flagellated sperm motility
Drosophila melanogaster, Gene Ontology annotations

Any process that activates or increases the frequency, rate or extent of flagellated sperm motility.

Identifier: GO:1902093
Parent terms: is a positive regulation of cilium movement; is a regulation of flagellated sperm motility; is a positive regulation of cilium-dependent cell motility; is a positive regulation of reproductive process
Regulates: positively regulates flagellated sperm motility
Aspect: biological process
Evidence codes: IMP mutant phenotype

Genes annotated directly (1):
- Bug22 (Basal body up regulated gene 22): involved in, IMP PMID:24414207
